GO term: positive regulation of hydrogen sulfide biosynthetic process
Species: Homo sapiens
Database: Gene Ontology annotations
Description: Any process that activates or increases the frequency, rate or extent of hydrogen sulfide biosynthetic process.
Identifier: GO:1904828
Synonyms: positive regulation of hydrogen sulfide anabolism; positive regulation of hydrogen sulfide biosynthesis; positive regulation of hydrogen sulfide formation; positive regulation of hydrogen sulfide synthesis; positive regulation of hydrogen sulphide biosynthesis; positive regulation of hydrogen sulphide biosynthetic process
Parent terms: is a positive regulation of biosynthetic process; is a regulation of hydrogen sulfide biosynthetic process
Regulates: positively regulates hydrogen sulfide biosynthetic process
Aspect: biological process
Evidence codes: IDA direct assay

Genes annotated directly (1):
- SP1 (Sp1 transcription factor): involved in, IDA PMID:21659522
